PMC6198264 F3
Homo sapiens, Enrichr library PFOCR Pathways 2023

Study: PMC6198264
Set type: genes read from a pathway figure of a published paper
Resource: https://pfocr.wikipathways.org/

Genes (13):
CYP1A1, HSD3B2, CYP19A1, CYB5A, HSD3B6, HSD3B1, SULT2A1, SULT2A6, STS, HSD17B1, SULT2A5, HSD3B3, SULT2A4
